Organism: Mus musculus
Source: Enrichr library Allen Brain Atlas
Set type: genes expressed above or below the brain average in a brain structure
Resource: http://www.brain-map.org/

Up-regulated or higher (301):
Aanat, Acad11, Adam33, Adam7, Aktip, Alms1, Ankrd16, Anxa2, Aoc2, Apobr, Asah2, Asb14, Asb17, Ascl2, Aspg, Atmin, Atp5mf, B3galt5, Bckdhb, Bcl7b, Best2, Blmh, Blvra, Bpifc, C11ORF73,
C15ORF43, C2cd2, C4ORF47, C5ORF47, C9ORF173, Ca1, Calcb, Capn1, Capn2, Casp14, Casp9, Castor1, Cavin1, Ccdc68, Cd151, Cd55, Cdk2ap1, Cdx2, Cep290, Cfap53, Cgnl1, Chat, Chpf, Chrnb1, Cldn14,
Cmc1, Col14a1, Comtd1, Cpvl, Creb3l2, CST9L, Cyp7a1, Dcun1d4, Ddx51, Ddx52, Ddx59, Dgcr2, Dipk1a, Dis3, Dmrt3, Dnai7, Dock8, Dok4, Dusp28, Eaf1, Eci2, Eif5, Eif5a2, Elmod3, Entpd3,
Epc2, Eral1, Esyt1, Evi2a, Evpl, Eya4, Fastkd1, Fbln7, Fbxo40, Fbxo5, Fchsd2, Fermt3, Fmo3, Fnta, Fstl1, G6pc2, Galk2, Galnt12, Gbx2, Gem, Gen1, Gimap1-gimap5, Gja3, Glis2, Glra4,
Glrx, Glud1, Gmnn, Gmpr, Gne, Gp6, Gpaa1, Gpr107, Gpr157, Gpr18, Gpr65, Gsc, Gsdmd, Gsdme, Hapln1, Hars1, Hdx, Hjurp, Hmgxb4, Hscb, Hsd17b2, Hspb2, Idua, Il7, Ing5,
Itga3, Itpr3, Jmy, Kazald1, Kcnd1, Kcnj1, Kcnj13, Kcnj14, Kcnq4, Kctd15, Khk, KIAA0430, KIAA1919, Klf8, Klhdc7a, Krt13, Lipe, LOC101928761, LOC390937, Lpin1, Lrrc25, Lrrc27, Lrrc49, Lrrtm2, Lsg1,
Lsm3, Lysmd1, M6pr, Mbnl1, Mdga2, Med4, Mmp21, Mrap2, Mrgprf, Mrpl46, Mrpl47, Mrps12, Mrps2, Mtap, Myo1a, N4bp2, Nans, Ndufs6, Nectin4, Nrf1, Nherf2, Nkrf, Nod1, Nr2c2ap, Nup54,
Ogg1, Ooep, Or13g1, Or1n2, Or9q1, Otoa, Otop2, P2rx5, P2rx6, P2ry2, Pacrg, Parp16, Parva, Pax8, Pcdhb5, Pex14, Pfn3, Pglyrp2, Phox2b, Pigo, Pigz, Plcb3, Plcd4, Pld1, Poc5,
Pold3, Polm, Popdc3, Ppl, Prcp, Pstk, Pstpip2, Pus7l, Qtrt2, Rab38, Rarres1, Rbm11, Rfk, Rnase11, Rnaseh2a, Rnd2, Rpp14, Rtn2, Rtp1, Saxo6, Scamp1, Scaper, Scgb3a1, Scrib, Sdf2,
Sdr39u1, Sec14l4, Senp5, Septin14, Sftpc, Siah3, Siglec1, Sigmar1, Sit1, Slc11a2, Slc27a2, Slc39a11, Slc39a14, Slc7a7, Slc9a8, Slc9d1, Slco2b1, Smad6, Sms, Sowahd, Spag1, Spast, Spink5, Steap4, Sun5,
Surf2, Sv2c, Syncrip, Syt3, Taf6l, Tas1r3, Tbc1d2, Tekt5, Thnsl1, Tigd3, Tigd4, Timm17a, Tlr7, Tlx1, Tm2d1, Tmem102, Tmem160, Tmem207, Tmem86b, Tnk2, Tnni1, Tpra1, Trarg1, Trex2, Trim72,
Ttbk2, Tti2, Tyms, Tyw2, Ube2r2, Ublcp1, Ubr1, Ulk1, Urb2, Usp25, Utp6, Vsnl1, Vwa1, Vwa2, Wdr81, Zc3h12c, Zcwpw2, Zdhhc1, Zfp511, Zfp654, Zkscan2, Zmym1, ZNF502, ZNF519, ZNF764,
Zzz3

Down-regulated or lower (300):
Fos, Zfp428, Rcn1, Pgap1, Enoph1, Cdh11, Lrrc3b, Snai1, Il10rb, C7ORF25, Commd2, Sh3kbp1, Ankrd44, Ilk, Cpne5, Plekhm3, Hes1, Dnajc4, Epor, SLCO1A2, Marveld1, Pprc1, Cabp5, Myo1b, Trpc3,
Prox1, Cgref1, Cntnap3, Lrtm1, Rnf2, Sergef, Slc26a2, Zfp207, Plpp2, Cyp7b1, Or11h6, Pank1, Lamp3, Slc2a13, Tollip, Btbd7, Adamts8, Ncoa3, C8ORF76, Fancl, Pcdhga7, Lrp4, Cga, Slc4a1ap, Nlrp6,
Gprc6a, TAS2R16, Ptprn2, Il22ra1, Grb7, Dapk1, Wdr5, Alpk3, Mttp, Fcer1g, Anapc16, Gpr26, Hoxa6, Amigo2, Zfp354a, Ces4a, Catsperg2, Snx15, ZNF286A, Pcbp4, Fam120c, Arid3b, Scn2a, Fem1b, Tspyl1,
Kcnf1, Atg13, Herc1, Vps33a, Sntg2, Sulf2, Itm2c, Pnma2, Tfap2d, Ptpro, Eef1b2, C16ORF91, Iyd, Snx33, Hspa1l, Smc1b, Runx2, Opn3, Scn3b, Igsf8, Fsd1l, Popdc1, Nos3, Fads2, Fbxw4,
Cyc1, Cyyr1, Ferry3, Fcgr2b, Psme1, Zfp92, LOC102723903, F3, Gda, Fbxl16, Klf4, Npas2, Maob, Fgf3, Hsd17b6, Lrrn3, Ptk2, Selenov, Nr2c2, Gabrd, Kdm3a, Mpzl3, Pnoc, Tpd52, Slco2a1,
Synpr, Syt5, Klrb1, Macroh2a1, Sdc3, Epsti1, Adh4, Rai14, Tnfsf8, Rgl3, Foxj2, Sdccag8, Crip1, Igfbp1, Lzic, Utp23, Cby1, Osgep, Hoxb1, Fancb, Nell2, Nrap, Phyh, Phf13, Rgma,
Gata3, Astn1, Bicdl2, Wfdc1, Plb1, Akt2, Rtl6, Wt1, C6ORF141, Pcca, Tmem200a, Tmem168, Grip1, Casp7, Slc1a3, Rgs8, Cnga4, Gpr146, Pea15a, Myod1, Arrdc5, Klhdc8b, Aqr, C9ORF135, Nedd8,
Ffar3, Cpsf7, Irx1, Hpcal4, Chd3, 1700024G13Rik, Mn1, Foxf2, Fermt1, Ccnyl1, Fxyd1, Adarb2, Llgl2, Pcdhga10, Ajap1, Crym, Nnat, Casp2, Khsrp, Agap2, Syt9, Zbtb2, Rnase13, Dcaf7, Slc6a7,
Slc66a2, Cpne7, Acox1, Gldc, Slc6a1, Lama4, Slc26a7, Ppp1r11, Matn4, Mcfd2, Oaf, Mast3, Dapp1, Nr3c1, Hephl1, Pck2, ZNF790, Cnot6l, Scn7a, Grm1, Wdpcp, Nubp2, Lrrc8d, Chd5, Ift38,
Efna2, Wls, C12ORF57, Sh3yl1, Ripor2, Spg21, Mdm4, Ang, Nags, Cyp17a1, Gpr132, Adsl, Nedd4l, C1qtnf2, C1ORF189, Bbx, Cxadr, Hspa2, Pdzd11, Slit3, Drd1, Lrrc15, Snca, Txndc12, Stx5a,
KIF4A, Nrarp, Dgkg, Flrt3, Smad2, KIAA2022, Grik5, Myom3, Cilk1, Tmem119, Cpa3, Ube2t, Tmem179b, Ankrd1, Rreb1, Hpdl, Trps1, Shmt1, Uggt2, Ephx2, Polr1g, Prrc1, C1qc, Myocd, Fam107a,
Prr14, Bex4, Ccdc27, Hyal4, Vwa3a, Lrrc36, Hspa12b, C2ORF73, Tgfb1, Man1a2, Sar1a, Adcy6, Syce1, Lims2, Wnt2, Nucks1, Cxcr4, Ccdc180, Rhbdl1, Kcng3, Unc5d, Gpr153, Clp1, Kri1, Tom1

Gene list: mantle zone of r6Tr
